# Macrocephaly

Organism: Homo sapiens
Source: DisGeNET, all sources
Class: Congenital Abnormality

Score 0.3 or more (11):
TBC1D7, PTEN, CHD8, CHD3, BRWD3, NFIB, CCND2, ODC1, THRA, CACNA1E, TET3

Score 0.1 to 0.3 (297):
AKT1, MTOR, PIK3CA, AKT3, MLC1, SPRED1, NSD1, PIK3R2, HERC1, KPTN, HEPACAM, CHD4, COL2A1, DNMT3A, HRAS, LRP5, NF1, NFIA, NFIX, PAK3, PPP1CB, PPP2R5D, PTCH1, SOX9, OFD1,
CRADD, ASXL2, POMK, RAB39B, KIF7, ACADM, ACADVL, ADK, AGTR2, ANK3, ARSB, ASPA, NKX3-2, BBS1, BMP2, BMPR1A, BRAF, CAMK2G, RUNX2, CHD1, CHRNA7, CLCN4, CLCN7, COL4A1, CSF1R,
DAG1, DHCR24, DLG3, DMD, DNMT3B, DPYD, SLC26A2, DVL1, DVL3, EDN1, EIF2B1, EML1, ETFA, ETFB, ETFDH, EXT2, EZH2, ACSL4, FBN1, FKTN, GPC4, FGFR1, FGFR3, FGFR2, FLI1,
FMR1, AFF2, FZD2, GCDH, GDI1, B4GALT1, GJA1, GPC3, GLI3, GNAI3, GNAQ, GNAS, GRIA3, GUSB, H1-4, HCFC1, HELLS, HEXB, HOXD13, HSD17B4, IDS, IDUA, IGBP1, IHH, INPPL1,
KCNJ1, KCNJ8, KIF22, KRAS, L1CAM, LAMB1, LBR, LFNG, LRP2, LRP4, MAN2B1, MECP2, MGAT2, MITF, MOCS1, MOCS2, MSX2, MTM1, TRIM37, NONO, NOTCH2, NRAS, ROR2, TNFRSF11B, OPHN1,
PEX1, PEX6, PEX10, PEX12, PEX13, PEX14, PIGA, PITX1, PLCB4, PLG, MAP2K1, MAP2K2, PTHLH, PEX19, PEX2, PEX5, RAC1, RAF1, RPS6KA3, SDHB, SDHC, SDHD, SIM1, SLC2A1, SMARCB1,
SMS, SOS1, SYN1, SYP, TBX6, TBX15, TCF12, TSPAN7, TWIST1, UBE2A, UBE3A, WNT5A, ZIC1, ZNF711, ZNF41, SHOC2, USP9X, KDM5C, CUL4B, PEX3, TNFSF11, PTCH2, EED, MPDZ, TNFRSF11A,
PEX11B, CCNK, EIF2B4, EIF2B3, EIF2B2, EIF2B5, AP1S2, LARGE1, TRIP11, PEX16, ARHGEF6, MACROH2A1, GABBR2, FRMPD4, HDAC4, PTDSS1, ZBTB24, SEC24D, WASHC5, MED12, HDAC6, ABCC9, HUWE1, CWC27, APC2,
TCIRG1, RXYLT1, TUBB3, SEC23B, SEC23A, POMT1, DLL3, YME1L1, SIX2, B4GAT1, MID2, POLR3A, IL1RAPL1, B4GALT7, CNKSR2, IQSEC2, SLC35D1, CAMTA1, BICD2, RPGRIP1L, DICER1, SUZ12, PIGN, PDSS1, SHPK,
FTSJ1, POC1A, SH2B1, ZBTB20, FOXP1, CCDC22, SETD2, SNX10, POMT2, SOST, ZDHHC9, TMEM216, PIGT, SUFU, TMCO1, RNF125, AGGF1, DYNC2I1, SLC29A3, POMGNT1, PEX26, ERMARD, KMT2E, ANKH, INPP5E,
WDR35, CC2D2A, IFT80, NLRC4, FAM111A, STEEP1, NXN, UPF3B, CCDC28B, FKRP, DYNC2H1, ALG13, L2HGDH, SLC2A10, CDCA7, BLTP1, RNF135, PHF6, ZNF469, HES7, SLC9A7, POMGNT2, SHANK3, DYNC2I2, TMEM67,
ALKBH8, STRADA, C12orf57, NLRP3, ANTXR2, WDR81, DIS3L2, RIPPLY2, AMER1, PTCHD1, B3GLCT, MESP2, B3GALNT2, ARX, SUMF1, ZNF81, MYMK, USP27X, D2HGDH, CRPPA, ZBTB42, KLLN

Score below 0.1, mostly text-mined (59):
- PIK3CB (phosphatidylinositol-4,5-bisphosphate 3-kinase catalytic subunit beta)
- PIK3CD (phosphatidylinositol-4,5-bisphosphate 3-kinase catalytic subunit delta)
- PIK3CG (phosphatidylinositol-4,5-bisphosphate 3-kinase catalytic subunit gamma)
- HTC2 (hypertrichosis 2 (generalized, congenital))
- PAK1 (p21 (RAC1) activated kinase 1)
- LEMD3 (LEM domain containing 3)
- CASP2 (caspase 2)
- CRK (CRK proto-oncogene, adaptor protein)
- CSF2 (colony stimulating factor 2)
- DYRK1A (dual specificity tyrosine phosphorylation regulated kinase 1A)
- FOXG1 (forkhead box G1)
- GFAP (glial fibrillary acidic protein)
- GH1 (growth hormone 1)
- HMMR (hyaluronan mediated motility receptor)
- HP (haptoglobin)
- LAMC2 (laminin subunit gamma 2)
- MCL1 (MCL1 apoptosis regulator, BCL2 family member)
- MYC (MYC proto-oncogene, bHLH transcription factor)
- NCAM2 (neural cell adhesion molecule 2)
- NT5E (5'-nucleotidase ecto)
- OFC2 (orofacial cleft 2)
- PAX1 (paired box 1)
- RHEB (Ras homolog, mTORC1 binding)
- RPS19 (ribosomal protein S19)
- SMARCA1 (SNF2 related chromatin remodeling ATPase 1)
- STK3 (serine/threonine kinase 3)
- CDKL5 (cyclin dependent kinase like 5)
- STXBP1 (syntaxin binding protein 1)
- TPTE (transmembrane phosphatase with tensin homology)
- TSC2 (TSC complex subunit 2)
- HMGA2 (high mobility group AT-hook 2)
- RNASET2 (ribonuclease T2)
- STX16 (syntaxin 16)
- TNFSF13 (TNF superfamily member 13)
- LILRB1 (leukocyte immunoglobulin like receptor B1)
- PTENP1 (phosphatase and tensin homolog pseudogene 1)
- SUPT16H (SPT16 homolog, facilitates chromatin remodeling subunit)
- GABARAP (GABA type A receptor-associated protein)
- RRAS2 (RAS related 2)
- MAST1 (microtubule associated serine/threonine kinase 1)
- WDFY3 (WD repeat and FYVE domain containing 3)
- SZT2 (SZT2 subunit of KICSTOR complex)
- CTDNEP1 (CTD nuclear envelope phosphatase 1)
- SULT4A1 (sulfotransferase family 4A member 1)
- PARVB (parvin beta)
- NTM (neurotrimin)
- ZBTB7A (zinc finger and BTB domain containing 7A)
- RIN2 (Ras and Rab interactor 2)
- GATAD2B (GATA zinc finger domain containing 2B)
- ASXL3 (ASXL transcriptional regulator 3)
- PIGM (phosphatidylinositol glycan anchor biosynthesis class M)
- LINGO2 (leucine rich repeat and Ig domain containing 2)
- ASXL1 (ASXL transcriptional regulator 1)
- KCTD13 (potassium channel tetramerization domain containing 13)
- NOTCH2NLA (notch 2 N-terminal like A)
- SNORD116@
- MIR876 (microRNA 876)
- NOTCH2NLC (notch 2 N-terminal like C)
- NOTCH2NLB (notch 2 N-terminal like B)

UMLS: C0221355
